Organism: Homo sapiens
Source: miEAA, NPInter precursor

microRNAs (1):
hsa-mir-122

microRNA set: NONHSAG020532
